Organism: Mus musculus
Source: miEAA, miRBase Seed family mature

microRNAs (1):
mmu-miR-6371

microRNA set: UCAAGUG
